Set: SK-UT-1
Species: Homo sapiens
Database: Harmonizome dataset COSMIC Cell Line Gene Mutation Profiles
Set type: cell line
Association: gene-cell line associations by mutation of gene in cell line
Measurement: gene mutation by data aggregation

Genes (2138):
SYT15, KRT6B, OAS2, SAFB2, ARID1A, PLXNA1, RBM15B, SCARB1, OR4Q3, LRRN2, LAMA3, SLC44A3, GK5, SELE, LYPLA2, SLC13A1, RAB19, FRMD7, HPS3, SUCLG2, SEZ6, SLC25A36, OFCC1, TCP11L1, PIGB,
SIGLEC7, BCL2L12, ARHGAP33, FUCA2, CDK9, ATG2A, STRA6, TBL1X, ST14, ACTBL2, VEZT, ALAS1, EPS15, BRD3, CNTNAP3, CRIP2, COL4A4, ROBO1, SHC1, MYO3B, TTF1, CORO1A, LIMS2, MYOM1, JAKMIP1,
MYO18B, CYP4B1, WDR3, CD1B, SPEG, PRDX1, RPS6KA6, CDX2, GIMAP4, SLC4A3, ABCA12, GRB2, ARSB, ENOSF1, FAM50B, AMBRA1, FNDC3B, SETD5, UNC93A, PLS1, ANKRD13D, CHD1, ACTN1, FRG2C, IFFO1,
ISG20L2, LATS1, VASP, KL, AIMP2, YY1AP1, KIR3DL3, CDKL1, VKORC1, KCNK9, MSH2, SACK1D, CERS4, EIF4G3, VEGFB, CNOT12, PSMA2, GIMAP8, ARHGEF26, FRY, KCNQ5, NUP62, OR1J2, SLC18A2, GALNT10,
KRT33B, SDHA, AGFG2, NIBAN1, NOB1, NOL8, PKP1, NCF2, CLASRP, RFC1, CTNNBL1, NLRP8, NLGN4X, ELFN1, RTN2, ANKRD28, ZNF682, NRG1, LSAMP, KRT1, TRIM3, NT5DC1, SRRM3, PLCB3, PRSS54,
LRRC4, SERPINA1, CREBBP, BLTP1, DDX27, MDFIC, CYP4F22, XRCC6, CSPG4, ZNF783, TJP1, E2F7, INTS6L, NSL1, AP1G1, LRRC61, ZNF668, MCFD2, SLC9A5, GNB1, EEF2, CCDC62, RGPD3, LRRC28, HELZ2,
PCDHB4, ACVR1B, ADAMTS15, DAB2IP, USP31, PLCE1, IPO5, THOC5, FANCD2, NEURL4, STIL, KEAP1, TKTL2, TKT, PTEN, ABCG1, TMOD3, ACE, ARFGEF2, UTS2R, SEPTIN6, SLC38A11, WNT1, POGLUT3, METTL25B,
KLHL26, IGF1R, PCLO, AKAP3, ATAD2, PLA2G3, STK40, ZFPM1, NNT, FBN1, CCDC86, CYP11A1, UNC5D, SH3RF1, ZNF16, FRMPD1, TRIP12, TRPM5, ATF7IP, PROKR2, EPHA2, SPRED1, CGN, BCL7C, RRAGB,
SYNE3, ONECUT2, OR51V1, CDC42BPG, FSIP1, RRP7A, ATG16L2, SLC24A1, MED13L, OR8B2, SORL1, CDHR2, ZNF780B, WBP4, MYBPC3, COL12A1, HHLA1, DLGAP4, KCND2, FAM91A1, CLDN17, NOP53, PALM, CNKSR1, SYMPK,
POFUT4, FAM193A, PAPSS2, OR10W1, SLA2, LRRCC1, KMT2D, RABEP1, FAM86B2, TMPO, IFNA1, FGFRL1, MGAT1, NCAPD2, GKAP1, EIF5B, SLFNL1, ATP6V0A1, TP53BP1, PCDHGA2, RGS11, DNAH14, RAB36, B3GAT1, GRM3,
DCHS2, PCDHG@, B9D2, DIP2B, PCNT, PRRG1, ARHGAP25, APP, FAM171A2, SLC14A1, CRY2, IRF1, AHCYL2, NPR1, SOX7, JAKMIP2, SRGAP3, BAZ2A, TEAD4, BSN, SLC22A6, ZNF678, IFRD1, NFKB1, TUBB6,
GPR137, OR6C65, MUC17, NLRP9, PPP6R2, FRMD4B, MBTD1, RNF113A, CYB5D2, GDF5, BTNL9, HHATL, RAMAC, ADCY4, ACSM2A, MAGEC2, SAGE1, GJA3, NAV3, KMT2C, RAB42, KPNA1, NUP210L, SLC6A1, SEC23A,
EPHA10, CLCN2, NLRP4, TRAK2, FMO4, CD163L1, ATP1A4, EIF2B4, ZFHX3, ZNF48, ASPN, DRD3, FBLN7, MUC16, EIF2S3, ALOX5, NFKB2, KDM6A, RSRC1, TULP4, NRN1, DHX8, DYNC1LI2, GPR35, SGSM2,
DIS3L2, CLCC1, MEFV, LRRC41, SPON2, MUC5B, CEP72, ATP2B4, TUBAL3, MYBPH, FBN3, DOCK3, CSRNP2, RORC, EFEMP1, NR4A2, IKZF3, OGT, P4HA2, PIP, PRSS16, MYH3, SEMG1, RAB4A, LCT,
DENND2D, ZNF329, PTAR1, KRT6C, MOGAT1, ZNF432, TNRC6B, ACOX1, RGMA, GSPT1, COL19A1, GPM6B, ANPEP, ATP1A2, GJB3, TMC2, ZC3H10, AHDC1, LPAR5, CELSR2, PRRG3, MYCBP2, COBL, THRAP3, ABCB1,
DUSP5, CCHCR1, LRIF1, SEC31B, ITGAE, KCNH5, MARCHF8, LRFN1, TNFRSF10C, GREB1, IPO4, ARHGAP35, SYT5, STAU2, ADAMTS13, MRPS28, ATP2B1, ATXN1, SEMA6A, TNFRSF1A, KMT5B, DSC3, NEFH, SYNM, CEP68,
RNF40, NSUN2, OR2AG2, OR52D1, PHKA2, EPB41L4A, GATM, XPO5, EML6, SYNGAP1, BLTP2, PLEKHD1, SLC27A1, P4HA3, ACHE, SPAG11A, FLII, MRC2, UNC45B, G6PC3, LMO7, GPR101, GNA13, MED12L, MARK1,
FTH1, PRDM10, CRELD2, GPR183, NSD1, IQCE, ASXL3, MFSD6, KLHDC10, FAM184B, MAP1A, SPOP, ABCB5, PHC3, SHANK3, HDLBP, SLC17A1, KLHL33, CEP55, MB21D2, PI4KA, GSTM5, PCSK6, GIGYF2, STXBP2,
ALDH1B1, ACACA, ZC3H4, ZHX3, ZRANB1, CPXM1, ABHD17A, KLHL29, TOP2A, MRTFB, KCTD18, NLRP3, DRC10, PLCD4, KLHDC7A, CAMTA2, PCDHGB6, WBP1, ZAP70, CPNE4, UPF2, CCDC14, TLE2, PABPC3, UCMA,
TACC2, GPC3, GPR50, ZSCAN2, BFSP1, RNASEL, PAH, AGO4, KMT2A, SMAD3, CIMIP2B, PPP1R12A, DNAH7, AMZ1, SPINK8, IMMT, VANGL1, VWA1, TMEM221, TRPM4, MAP2K7, GSG1, KCNK3, CPSF1, PNISR,
PDYN, KIAA1614, ANO2, POLR2C, ADH1A, ABCB8, EXO1, TET3, PKHD1L1, PRRC2B, ATM, PTPRK, RAB40C, COL4A6, ZIC3, PITPNM3, PAX2, GATA3, AKAP13, HEG1, PDCD11, CELSR1, H6PD, COL11A2, C1QL4,
SYCP1, TPST1, CEP135, COLGALT2, HECW1, MCM10, R3HCC1L, CCDC152, PTPRN2, KBTBD11, TTC39B, PER2, MPP3, ABCC11, MPRIP, NPHP1, PTRH1, ZNF383, TLK1, WDR35, POLE, WAC, SLC4A11, POM121C, RNF43,
SOS2, LSS, LILRA1, TBC1D12, FAAH, IFT122, PER3, SND1, ADCY1, ZCCHC7, PREX2, SPATA2, LAMB1, KLHL4, SLX4, INO80D, MYOC, ANKRD42, OR1E2, OPN4, WDR81, PIH1D1, WDR13, GIGYF1, CDH24,
CACNA1I, KLHDC8A, SLC22A1, NANOS3, ADORA2B, CD1E, PLPPR2, PLA2G6, AP3B1, SH2B1, H2BC5, UBL4B, CSRP2, RWDD2B, TDRD10, CUL9, KBTBD2, SLC44A4, ABRAXAS1, ZNF485, UBR4, UBE3B, CCDC148, HELLS, LRRC36,
CRTC1, ZNF7, NAXE, LYST, VWCE, CTIF, OPLAH, TCIRG1, ANO8, MXD4, RNF216, CACNA2D4, TAL1, CLEC16A, MUC3A, DHX35, ACAT1, IQSEC1, MTFMT, OSBPL2, RUBCN, CASP12, HDAC7, RAB31, OTUD4P1,
SAMD9L, VPS16, ZNF528, GTF2IRD2B, NDST3, NISCH, TUBB7P, FAT3, BAX, FSD2, RECK, GLP2R, RBM19, ALG12, KIAA2013, PMS2, DENND2B, DOCK8, LRCH3, NPHS1, FAM110B, CFAP45, LIMK2, DDX25, TOB1,
SH3RF2, NPAS4, PXDN, TIMP4, MYO9A, MKI67, SLC4A2, DPF3, COL4A3, DNAH3, ITPR1, CC2D1A, LRRC4B, MYLK, GAK, PHF3, SERINC2, TRIM5, PIK3CD, DDX55, TBX10, RPL12, KIF1C, NPEPPS, FCGBP,
PCDHGB4, FMR1, LPIN1, DUSP10, ZNF232, HS6ST3, ANGPTL3, SPEN, TNS1, RIMS3, CLEC1A, DGKA, CAPN3, PRM1, DNAAF5, ANKRD55, ACR, PXDNL, CNPY3, ARVCF, CENPE, CD200R1, FAM90A20, BNC1, SULT1A2,
BRD1, FOCAD, AACS, SIN3A, HPCAL1, CENPI, PER1, FLG, CACNA1G, TAF2, TAS1R3, PAPPA2, IHH, OR2T33, RBM41, KCNA6, MAP3K20, TBC1D24, PF4, CRAMP1, RFX2, SPRYD3, ZNF169, PIK3C2B, FLJ34521,
SMAP2, STARD9, KATNIP, DGKQ, TRIP6, GARIN6, WWC3, PDK4, CHD8, SMYD4, PASK, CACNA1D, MEGF8, OSGEPL1, GRM1, SPTB, PCIF1, TANC1, C5, CYP2J2, RBM3, PLEKHG4B, EPHA6, MTMR6, ZNF768,
ADRA1D, UBE2V1, DRC7, CYP26B1, ART3, TACC3, MGRN1, NID1, RBL1, CFAP52, CD44, PRPSAP2, DGKD, CSMD1, UBB, RPS24, NOTCH2, GABRA4, COPB2, ZNF292, TRAPPC6A, SMG1, MYO15A, SH2D3C, SLC2A11,
DPP10, CLTC, TAS2R41, ASNS, PTBP1, GNB2, MOB2, CRACR2B, KIF12, TRMT1L, MAPKAPK2, SEMA4F, DCAF6, TXNDC16, AMMECR1L, ZNF786, GLYR1, ZXDA, ARRDC2, LLPH, IRF2BP1, GZMH, IMPACT, NXPE1, DLGAP2,
DEFB125, MCF2L2, HCN4, GPATCH8, SCAP, TRAPPC8, CUL5, KIAA1210, SCN11A, KLHL36, ZNF140, OCA2, VPS8, APC, IL10RB, NKX2-8, TRIM22, ITM2C, ARMCX2, SNAP91, SRCIN1, ARHGAP17, ANKHD1-EIF4EBP3, TEX2, NHLRC2,
LRP12, CELF2, CDH10, TBC1D7, BCAS3, DYSF, BAHCC1, KIAA0930, MOV10, ZNF417, KCTD3, PLCB2, SPC24, CKAP5, MYBBP1A, CERS3, MIER2, ABCC8, UPP1, RNFT2, IQSEC3, NRXN1, TGFBRAP1, ZDHHC2, EML4,
MYO1B, ANKRD1, GRAP2, TUBA8, DOCK10, LGALS3BP, FCSK, SMPD1, CUBN, ARIH1, COL7A1, TTN, FRAS1, MRPL3, CCDC116, CERCAM, RO60, PPFIBP2, ZBTB38, SVIL, PPM1F, XCR1, TYK2, OR4X1, RIF1,
HIRIP3, ADGRV1, PNKP, ABCD3, PLD3, TMEM235, EPC2, INSYN2B, GOLGA4, CFB, RCN3, PSTK, PDE7A, BLK, YARS1, CRYGS, FBXO38, GRIN2A, MBD5, LTBP3, GLE1, GIT1, TTC7B, MMP9, CBX2,
CAMSAP2, ARFGAP1, FRMD8, ZNF71, STAMBP, IFT46, ADAMTS14, PDIK1L, IMPA1, DDI2, GANAB, TNRC18, AUP1, NECAP1, PALB2, HEATR4, MUC12, ABCB6, BAIAP2L1, DCHS1, IPMK, MYO5A, ABHD12, SLC7A9, SDCCAG8,
CUL7, FOXN1, CCDC7, PLA2G4E, SYNE2, ZNF236, TTC38, MAST1, TTC21B, USF1, CSNK1E, PHYKPL, DBN1, SERPINA10, PCDHGA4, LZTS2, ASXL1, CAMSAP3, SCAPER, RASSF5, EHF, TAGLN2, RAG2, AUTS2, NEO1,
TMEM50B, CECR2, RYR2, RAD51B, PRMT9, FAM161A, CLUH, NEFM, RPS6KA5, RIPPLY3, SLC39A9, HERC2, NFATC1, TLN2, ARID1B, RNF207, RB1CC1, DAAM2, SHROOM3, STARD10, SSH2, SLC17A2, PCDHA13, HSPA8, DOT1L,
OR4A5, GABBR1, H1-10, SULF1, RIPK4, FNDC3A, MAP7D2, PAQR9, RLIM, LMTK1, RABGEF1, IDH2, PEX3, PLK2, TMEM11, KRT28, INPPL1, MED7, BRIX1, ZSCAN5B, ZNF687, VPS18, SUV39H1, PCDHB7, FLNC,
UBTD2, PLEKHB2, RFESD, PTPRF, MACO1, FER1L6, PHACTR3, DHX16, TGM3, RANBP2, TRAF5, ASAP3, RXFP3, IRF2BP2, COBLL1, OGN, HEATR5A, LATS2, ANKMY1, NLK, PLEC, NIN, WDR46, EIF4EBP3, KLHL38,
ANKRD24, HSPBP1, PIK3R4, CASR, HNRNPM, TNFRSF13B, SLC23A1, TOP3A, KIAA1755, GRK5, APOBEC3C, HPGD, MTA2, PCDHB1, RBM28, SPHKAP, SARDH, TSNARE1, SMG6, TFF2, MLLT6, THNSL1, PA2G4, RTF1, LCMT2,
OR9K2, UBE2T, PABPN1L, SNRNP48, H2AC20, RPS4XP21, ACADVL, GNL1, TYW1, TTLL13, ZFP64, KANSL3, HDAC3, FAT4, NCAPH2, MAML3, TFAP2C, RIC1, WRAP53, SH2D4B, SMPD3, ATP13A3, CEACAM6, CDH23, ARHGEF33,
RBBP5, LRRFIP2, TP53BP2, TENM4, TRPV5, EPB41L2, CAPN12, MAN1A1, SEMA3F, PTPRC, OTOF, WDTC1, GABRA5, PTPRD, SLC39A14, NBPF10, TTC3, SNED1, ZNF26, CYP2A6, ROBO2, BLNK, MAP10, EPHB1, SLC8A2,
ANKK1, RELA, CHGB, POLQ, ELMO1, AGAP7P, SETD2, ZNRF3, MYL5, ARHGAP11A, CACNB1, NABP2, PAXBP1, ADAMTS3, BICC1, UGT1A4, MEGF6, ETS2, TBXT, PLEKHG4, REV3L, ACSS3, STXBP5L, SLC23A2, NANS,
FBRS, OR2S2, PCDHA5, CMYA5, AQP8, PFDN1, PDZD8, SH3KBP1, ATMIN, CC2D2A, ALKBH5, CD28, LAMB2, FBXO42, NBR1, SLC49A3, NUPR1, KHNYN, HHIPL2, TUBGCP5, MAP3K14, ETV3, BCLAF1, AHNAK2, TEPSIN,
SRPK1, ATP5F1D, LILRA6, UNC13C, XIRP2, PDE8A, DECR2, CABP2, IL12RB1, WDR20, FLNB, PYCR1, SLC25A41, OR51E2, FOXP1, ATP8A1, IGSF21, WWC1, EDIL3, NHS, MADD, EGFLAM, DDX39B, NOC4L, SLC26A4,
PPP4R1, VPS13B, ESRP1, KNDC1, GALC, SLC7A1, SIAH2, EXOC4, ZNF697, RHBDF2, EPPK1, HMGB4, PTGDR, HJURP, PLXNA4, TRIM56, UGT3A2, CDC42BPB, ARSG, XPC, SLIT3, IL12A, MAP7, VSTM2L, NPHP4,
SEC62, FAT1, CFAP46, CPEB1, RHCE, NRXN2, HACD2, SON, OBSCN, FBXL19, ADAMTS19, UNC5B, EPHB2, KIF20B, RFXANK, PAMR1, TMEM175, ITSN1, BARX1, SUOX, EIF3A, JARID2, BMS1, WDR24, UBAC1,
PIK3C3, DBX1, ZNF585A, SIAH3, CLCN1, SLC35G2, PARM1, CST8, TNXB, EXOC3L2, ZNF185, PHGDH, SPAG11B, ZNF425, ITGA6, IRAK1, TYR, UBFD1, TMC1, SRCAP, DZIP1, TRPC7, PRR14L, POLR1C, RAC1,
ZNF43, ZMAT1, ASPM, KRT31, MRPL28, ZNF138, BTF3L4, TERT, LARP6, G6PC2, NDUFS1, UROC1, CEP57, KRT39, HNRNPA2B1, GALNT17, FBH1, SLC2A5, MAP3K1, SLC4A1, ZNF362, CHD3, SERPINA12, QARS, TTC31,
SFXN3, AKT1S1, NCOR2, PTPN21, SDK2, ITGB2, TEKTL1, RFWD3, ZBTB4, DMWD, ATP2B3, TBC1D23, CEP131, DRAM1, ATF5, PAK1IP1, FGF17, GRID2IP, SLC2A7, SLC6A2, PLB1, EML5, LRRC8B, N4BP2, TRIM31,
TNN, PSG6, CACNB4, RAB41, WDR6, ABHD5, ST7, PACC1, ZNF662, MGAM, CEP76, CXXC5, NKAP, OR1J1, PDE4D, SLC9A2, TUBGCP2, DNAJC13, PLEKHA7, CLCN6, KANK2, ACTL8, FBF1, DNALI1, SRRM4,
ATF2, DNAH9, SCN5A, GEMIN8, DLEC1, PCDHGA8, MUC19, SH3BP2, CNGA3, UPK2, LAS1L, POLR2B, NOP2, YES1, SLC45A4, CUZD1, CDH19, HSF2, AMER3, PPP1R27, PKDREJ, CYP1B1, ZBTB45, APLNR, PLXNA3,
LDB3, CRB2, USP24, NRCAM, PTGS2, CUX1, TET1, FRMD1, INTS3, ACER2, RNF157, CARMIL2, NIPA2, KANK4, LCORL, MYH13, GNPDA2, SAXO6, HAGH, SEMA4A, CLCN7, LARP4B, TMEM108, PCNX3, GPR137C,
KDM2B, WDR33, BHMT2, OR5B17, CASP8AP2, EVPL, RYR1, CTH, ZNF467, DOP1B, TP53, MBD6, FAM27E2, GJC1, SLC44A1, PDXK, TCAF2, ADAMTS4, MIEF2, AGO2, INF2, SLFN13, ZNF208, RPL3L, INSRR,
TUBB3, EP400, PCDHGA9, ZMYM2, ZNF665, CLCNKA, STK11IP, OGDHL, ACD, DPP9, TPR, ADD1, ZNG1A, PIK3IP1, EFHC1, DNAH17, ANKS3, OR7C1, AEBP1, EPRS1, KIF22, HEY2, NBEAL2, CASZ1, POTEF,
NGDN, HINFP, MED26, LRPAP1, ANGPTL6, TMEM150C, POLR1A, ZNF347, ZMIZ1, KIAA0753, SLC9A1, ITIH4, AKAP8, HYI, ILF2, SPTBN4, FSTL5, LENG1, MYOM3, GATA1, ENPP3, ILF3, B4GALNT4, GBP6, ESPL1,
SNX20, SDK1, COX18, FHOD3, CCDC88C, ODAD2, LRP1, ZSCAN21, MYH7, RAB2A, GLI3, DHX37, SUPV3L1, PGM1, UNC79, HNRNPH1, MAN2B1, PRAG1, ATP8B2, AGBL3, GALNTL5, PRKDC, MACF1, SNX19, HYDIN,
WNT10A, BMX, CDC73, OR7G2, QRFP, C7, PRR12, SLC5A2, NRIP1, BFAR, ZNF337, SCNN1B, GGA3, MUC3B, GJA8, SLC25A19, ZNF549, OTUD7A, TPTE, OR5AK2, TMC7, TRANK1, SLC27A6, TBCE, SLC22A20P,
OR4P4, ASB15, PCDHB18P, CCT3, WFDC3, SLC38A10, AMELX, ITPR2, DOLPP1, CARD16, NT5DC3, GCM2, AKAP10, SV2B, ARAP1, MANEAL, NAP1L6P, UPRT, ARHGEF40, CDC34, TRAPPC10, ZSWIM6, YEATS2, ADAMTS1, COL4A5,
LYPLAL1, TAF1, SCN10A, FOXD4L1, MYO9B, OR8B3, TAF3, NFRKB, LARP1, TLR4, PEDS1-UBE2V1, SMOC2, PRPF8, DYRK3, ANK3, EXT1, SYTL2, ITSN2, IGF2R, MYH8, EPB41L4B, CWF19L2, GLRA1, LRP1B, MRPS33,
FOXO4, LRRC14B, HSPG2, PFKL, OBSL1, TRERF1, WARS1, AJAP1, USP28, ABCC5, COPG1, PLIN4, GNB1L, KCTD19, NFX1, HELZ, KCNJ2, MXRA5, CCP110, RNF114, RARB, MYO7A, OTX1, INSM2, ARHGAP12,
CDH15, COPS8, ZFAT, WDR7, MBD3L2, MICALL2, OR51I2, SEC61A1, IGSF1, FXR2, CEP295, PGM2L1, TSPYL2, KEL, STAB1, DMPK, MEP1A, MCF2L, FAM114A2, TRIM74, DTX3, GSK3A, RAB37, FBXO22, ALDH1A2,
ANKFY1, FAM120B, TRAF1, DENND11, CGREF1, PRPF40A, IRX2, MARF1, NEB, RNFT1, DNAH6, CADM2, CNTROB, TMEM132C, NKAIN3, LILRB5, PRRC2A, RNF208, FPGT, POTEG, TEKT5, RAPGEFL1, OR2AJ1, PTPRT, CPLANE2,
ELL, EEF1A2, ADAM2, ARHGAP18, ZFR2, EPN2, PREP, GRK7, HELQ, TRPV4, CCR7, ACOT8, DSPP, MSL3, IGSF3, PKHD1, FRMD5, SH2B3, SENP1, IGFN1, PRSS50, FXYD5, ZNF420, TIMM50, RNF213,
CLCN3, CYP24A1, LRRC31, HCN3, POLRMT, FSTL4, PEPD, GALR2, ADAMTSL3, MTOR, PCDHA11, GOLM1, SPIRE2, ATP5PB, EFCAB6, IL21R, KIF26B, TMEM237, PCDHA8, FZD7, ATIC, SPMAP2, PIGR, GTF3C1, PKD1L1,
CTCF, HERC4, DMXL1, ARMC2, NFIX, PREX1, FHL3, H2BW2, NCKAP5L, MDN1, DISP1, COL15A1, KLHL8, SERPINA11, PCDHB13, KCNB2, FITM1, KDM4A, ESF1, EMILIN2, MYO16, SHROOM4, MCPH1, SYNPO2L, ABCA2,
CES2, TMEM131, DDX11, ACIN1, NCOA1, MYO7B, AZGP1, KRT17, EEF1AKMT3, HLA-C, SLC67A2, FZD2, ITGB4, CLMN, MYLK2, ALK, ROCK2, PIGY, GPS2, UBTF, RAB40AL, BDP1, BCAR1, PCED1A, ANGPTL2,
ZNF644, APOB, ZC3H7B, ALOX12B, AHR, DLC1, RRP15, PTPRJ, BAZ2B, SCN2A, SPNS3, DHX57, CDK12, ACP4, DDX31, TNFRSF10A, DST, GARNL3, CPZ, MEGF10, ZZEF1, IL2RA, LRRIQ1, RASA1, IQCH,
TRMT6, EGFL8, CCNL2, IFNGR1, OR1K1, DDX41, PEX1, SLC35B1, SLC2A6, MYH11, PSMD12, DYNC2I2, FUBP3, ELP1, BLM, OSBPL6, MED11, ATOSB, VCAN, MICAL1, HECW2, RBM10, CBLN4, CRYGA, STEAP1,
SHC2, HIP1R, IGSF9B, TUBA3D, LAMC3, ATRNL1, COL23A1, ZMYM6, GRINA, NCKAP5, LAMB3, CCDC73, HCN2, GAL3ST3, GPR161, SPEF2, GSTZ1, LHPP, EIF1B, RTN4, RBM6, LIG4, CENPC, CABYR, NOSTRIN,
DHX38, CHTOP, TACSTD2, RYR3, BAG3, TG, LRRC14, GALNT2, CEP164, UST, DCTN1, MARCHF4, ZFC3H1, MTCL2, PTPN6, PCDHB10, KLHL11, PLEKHG2, TUBB4B, SYNE1, CHRM3, ANKRD13C-DT, IRF2, SLC3A2, FNDC9,
SECISBP2L, COL5A2, RPL22, SANBR, ZBTB5, MYCT1, CHRM5, ASH1L, EMC1, RBBP6, ZNF148, FLNA, USP49, ARHGAP24, DLG1, SETBP1, PRKD2, ACOX3, TRRAP, CEP19, TNR, TMEM67, RB1, TSC2, DSP,
CHRNA10, SZT2, TFCP2L1, GJB4, TINAGL1, OR4M1, SH3BGRL3, DPP3, KIF5B, KASH5, AKAP12, MTHFSD, ENTPD7, UNC13A, EGFR, MICAL2, CDC42EP4, TMEM72, ATF6B, AMPD3, EYS, BICRAL, ZC3H12C, GLI2, ASIC2,
CSGALNACT2, CTSC, KLHL23, CPT1C, CENPP, CTNND2, THSD7A, NCF4, MYO5B, CDK18, SORBS1, ZDHHC8, PCDHA7, COL11A1, CAD, SAMD4A, ZMYM3, MMS22L, ZNF133, GON4L, ADAM32, CDH12, SLC26A7, SLIT2, FAM47A,
SLC19A1, FAM81B, MAD1L1, SLC29A3, RIMBP2, ATP2A1, PLCL2, PNMA3, NLRP12, CUL4A, CADM4, WDR25, SGMS2, GJB6, ZC3H18, MVP, ZSWIM4, NUMA1, USP35, LARGE2, GSTM4, USH2A, NOX1, SATB1, RHOT2,
LGALS9B, HRAS, RECQL4, CRBN, GAREM2, RELN, GPC2, FCHO1, PHYHD1, KIF1A, HCAR2, USP9X, PIK3CA, KRT81, PLEKHF2, HCAR3, RUNX1T1, SLC1A4, CNTNAP2, DLGAP3, VARS1, SMIM43, MNMIP1, LRRC4C, ABLIM3,
TSSC4, ENPP6, IFT140, CLEC7A, PRDM4, DOC2B, SUGP1, FBLIM1, TLR7, EIF4G1, METRNL, MCC, PCDHB14, CC2D1B, MYNN, ABCF3, CAMKMT, PEG10, TIE1, SHANK1, SPTBN5, SLC4A4, PDGFRB, CLEC14A, PAX6,
BMP2K, PLA2G4C, WDR19, BUB1, THBS1, AGPAT5, SPTBN2, TEX15, SCN8A, MAGI2, PROS1, ABCA4, OC90, CROCC, INVS, PIP5K1A, PROM1, LIMS1, ARSL, TIGD2, FNDC1, PCDHB5, DDB1, MUC5AC, BNC2,
OGFRL1, PLRG1, AFF3, CELF5, MRPL55, USP36, FBXO46, UNC13B, AP3D1, TFCP2, PCDHGA6, NR4A1, LRRC66, RIMS2, URB2, SRRM2, TRARG1, KCNH1, TMEM163, ALPK3, ISLR, NSD2, NUTM2B, LAMA5, TRPM3,
SLC9C1, SHQ1, FKBP10, ADGRA2, ANKRD2, AHI1, ERN1, NAP1L2, MANEA, RNF17, NOTCH4, ENTPD4, MAPK3, TFR2, ITPRIPL2, ODAD1, CSPG5, SLC22A25, IFNA2, CYP2A13, NPC1L1, FMR1NB, PHKG1, RBFOX1, DNAH10,
UNC5CL, FKBP9, TRPM2, GFPT2, MLLT1, TM4SF20, OR10C1, FUT1, HGF, CLRN3, MAML1, ACAD10, TSPAN11, CTC1, LSP1, RELB, CS, KRT78, ZKSCAN5, XDH, DYNC1H1, POLK, PCDH10, ADRA2C, FCN3,
CEP128, WNK4, TNNT3, ARID4B, ZNF629, NRG3, RHOA, TMEM200A, RHOBTB2, SLC28A3, RPL8, MASP1, SCLY, VPS33B, SERINC4, ZSCAN10, CLN6, ID3, ZSCAN18, BRPF1, C2CD5, KCNG2, ACTR3B, CAPN10, DCAF4,
RAF1, CLSPN, SETD1A, PCGF3, NPY4R, ABTB3, MLST8, FGFR4, DIPK1B, MATK, FBXW2, SRPK3, DNAH1, ERF, ATP11A, SYDE1, UCP2, ZNF496, GGNBP2, NKTR, SAMD3, OR1C1, SGSM1, SIX6, TFIP11,
PHF12, PABPC4, HLA-A, MX1, CSNK1G1, ZC3H14, SEC61A2, INTS6, TGFBR3, CLPX, C2CD2L, ULK4, USH1C
